Organism: Rattus norvegicus
Source: Reactome, Enrichment Map gene sets
Note: members projected from human orthologs

Genes (86):
H2ac4, H2bc27, Kmt5a, Nup50, Ccnb2, Lmna, Nup37, Lpin1, Lmnb1, Nup188, Nup58, Nup62, H2ab2, H2aj, Vrk1, Nup98, Set, Sec13, H2bc1, ENSRNOG00000062927, Nup93, Prkca, Phf8, Nup210, Nup42,
Arpp19, Cnep1r1, Ncaph2, Lpin2, Nek9, Nup205, Cdk1, Mapk3, Ncapg2, Ccnb2-ps2, H2bc12, Smc4, Mcph1, Pom121, Blzf1, Nup155, Nup160, Prkcb, Ranbp2, Rab2a, Banf1, Ndc1, Rb1, H2ac18, Nup54,
Nup133, Golga2, Hist1h2bc, Rae1, Aaas, Nup35, Mapk1, H2ax, H4c1, Vrk2, Hist1h2bq, Lpin3, Nup43, Ncapd3, H2az2, Gorasp2, Nup107, Ccnb1, Plk1, Gorasp1, Rab1a, Hist1h2bo, Ctdnep1, Nup214, H2ac10,
Smc2, Rab1b, Nup153, Nup85, Numa1, Mastl, Rbm39, Nup88, Emd, ENSRNOG00000066901, Tpr

Pathway: Mitotic Prophase
Identifier: R-RNO-68875.1
